Ganglioside GD2 (d18:0/23:0)
Homo sapiens, Harmonizome dataset HMDB Metabolites of Enzymes

Link: http://www.hmdb.ca/metabolites/HMDB11846
Set type: metabolite
Association: protein-metabolite associations by manual literature curation
Measurement: association by literature curation

Genes (39):
- B3GALT5 (beta-1,3-galactosyltransferase 5)
- B3GNT5 (UDP-GlcNAc:betaGal beta-1,3-N-acetylglucosaminyltransferase 5)
- CD1A (CD1a molecule)
- CD1B (CD1b molecule)
- CD1C (CD1c molecule)
- CD1D (CD1d molecule)
- CD1E (CD1e molecule)
- CPTP (ceramide-1-phosphate transfer protein)
- GBA2 (glucosylceramidase beta 2)
- GBGT1 (globoside alpha-1,3-N-acetylgalactosaminyltransferase 1 (FORS blood group))
- GLTP (glycolipid transfer protein)
- GLTPD2 (glycolipid transfer protein domain containing 2)
- GM2A (ganglioside GM2 activator)
- GPAA1 (glycosylphosphatidylinositol anchor attachment 1)
- LBP (lipopolysaccharide binding protein)
- NPC2 (NPC intracellular cholesterol transporter 2)
- PIGA (phosphatidylinositol glycan anchor biosynthesis class A)
- PIGB (phosphatidylinositol glycan anchor biosynthesis class B)
- PIGC (phosphatidylinositol glycan anchor biosynthesis class C)
- PIGF (phosphatidylinositol glycan anchor biosynthesis class F)
- PIGG (phosphatidylinositol glycan anchor biosynthesis class G (EMM blood group))
- PIGH (phosphatidylinositol glycan anchor biosynthesis class H)
- PIGK (phosphatidylinositol glycan anchor biosynthesis class K)
- PIGL (phosphatidylinositol glycan anchor biosynthesis class L)
- PIGM (phosphatidylinositol glycan anchor biosynthesis class M)
- PIGN (phosphatidylinositol glycan anchor biosynthesis class N)
- PIGO (phosphatidylinositol glycan anchor biosynthesis class O)
- PIGP (phosphatidylinositol glycan anchor biosynthesis class P)
- PIGQ (phosphatidylinositol glycan anchor biosynthesis class Q)
- PIGS (phosphatidylinositol glycan anchor biosynthesis class S)
- PIGT (phosphatidylinositol glycan anchor biosynthesis class T)
- PIGU (phosphatidylinositol glycan anchor biosynthesis class U)
- PIGV (phosphatidylinositol glycan anchor biosynthesis class V)
- PIGW (phosphatidylinositol glycan anchor biosynthesis class W)
- PIGX (phosphatidylinositol glycan anchor biosynthesis class X)
- PIGY (phosphatidylinositol glycan anchor biosynthesis class Y)
- PIGZ (phosphatidylinositol glycan anchor biosynthesis class Z (Gwada blood group))
- PLEKHA8 (pleckstrin homology domain containing A8)
- PLEKHA8P1 (pleckstrin homology domain containing A8 pseudogene 1)
